thrombin-activated receptor activity
Danio rerio, Gene Ontology annotations

A G protein-coupled receptor activity that is activated by cleavage by thrombin, which exposes a tethered ligand corresponding to the new N-terminus, which binds to the receptor and activates it.

Identifier: GO:0015057
Synonyms: thrombin receptor activity; thrombin receptor activity, G-protein coupled
Parent terms: is a proteinase-activated receptor activity
Aspect: molecular function
Evidence codes: IBA biological aspect of ancestor; IEA electronic annotation

Genes annotated directly (3):
- si:dkey-163m14.6 (si:dkey-163m14.6): enables, IEA; IBA
- f2r2.2 (coagulation fac2tor II thrombin receptor 2): enables, IEA; IBA
- si:dkey-163m14.2 (si:dkey-163m14.2): enables, IEA; IBA

Genes annotated directly: enables, IEA (4):
f2rl1.2, f2rl1.1, f2rl2, f2r2.1
